# regulation of triglyceride metabolic process (GO:0090207)

Organism: Rattus norvegicus
Source: miEAA, GO Annotations indirect mature

microRNAs (1):
- rno-miR-27a-3p
